Organism: Homo sapiens
Source: miEAA, NPInter mature

microRNAs (181):
hsa-miR-3158-3p, hsa-miR-520e-3p, hsa-miR-1225-3p, hsa-miR-3148, hsa-miR-573, hsa-miR-509-3p, hsa-miR-934, hsa-miR-154-3p, hsa-miR-30a-3p, hsa-miR-512-3p, hsa-miR-219a-1-3p, hsa-miR-656-3p, hsa-miR-527, hsa-miR-323a-3p, hsa-miR-302a-3p, hsa-miR-526b-3p, hsa-miR-2054, hsa-miR-548a-3p, hsa-miR-7-2-3p, hsa-miR-590-3p, hsa-miR-330-3p, hsa-miR-152-3p, hsa-miR-543, hsa-miR-580-3p, hsa-miR-300,
hsa-miR-135a-5p, hsa-miR-181d-5p, hsa-miR-188-3p, hsa-miR-218-1-3p, hsa-miR-3140-3p, hsa-miR-495-3p, hsa-miR-27b-3p, hsa-miR-429, hsa-miR-924, hsa-miR-379-3p, hsa-miR-181b-5p, hsa-miR-142-3p, hsa-miR-205-3p, hsa-miR-1184, hsa-miR-665, hsa-miR-200c-3p, hsa-miR-143-3p, hsa-miR-181a-3p, hsa-miR-105-3p, hsa-miR-195-3p, hsa-miR-554, hsa-miR-6835-3p, hsa-miR-136-3p, hsa-miR-206, hsa-miR-3154,
hsa-miR-520d-3p, hsa-miR-373-3p, hsa-miR-7153-5p, hsa-miR-4262, hsa-miR-1287-5p, hsa-miR-3119, hsa-miR-548e-3p, hsa-miR-1323, hsa-miR-190a-5p, hsa-miR-520f-3p, hsa-miR-3179, hsa-miR-200b-3p, hsa-miR-570-3p, hsa-miR-340-3p, hsa-miR-186-3p, hsa-miR-23a-3p, hsa-miR-541-3p, hsa-miR-409-3p, hsa-miR-509-3-5p, hsa-miR-411-3p, hsa-miR-3202, hsa-miR-520c-3p, hsa-miR-30e-3p, hsa-miR-1179, hsa-miR-384,
hsa-miR-7-1-3p, hsa-miR-23b-3p, hsa-miR-30c-1-3p, hsa-miR-155-3p, hsa-miR-5590-3p, hsa-miR-27a-3p, hsa-miR-205-5p, hsa-miR-1283, hsa-miR-33a-3p, hsa-miR-302f, hsa-miR-376a-3p, hsa-miR-302b-3p, hsa-miR-551b-3p, hsa-miR-449c-3p, hsa-miR-628-3p, hsa-miR-655-3p, hsa-miR-889-3p, hsa-miR-1279, hsa-miR-335-3p, hsa-miR-103b, hsa-miR-6807-3p, hsa-miR-3173-3p, hsa-miR-548c-3p, hsa-miR-297, hsa-miR-577,
hsa-miR-3159, hsa-miR-381-3p, hsa-miR-548t-5p, hsa-miR-3143, hsa-miR-2117, hsa-miR-571, hsa-miR-372-3p, hsa-miR-148a-3p, hsa-miR-3065-3p, hsa-miR-17-3p, hsa-miR-4279, hsa-miR-302c-3p, hsa-miR-16-2-3p, hsa-miR-302d-3p, hsa-miR-569, hsa-miR-488-3p, hsa-miR-3115, hsa-miR-605-5p, hsa-miR-487a-3p, hsa-miR-130a-3p, hsa-miR-4313, hsa-miR-23c, hsa-miR-591, hsa-miR-1205, hsa-miR-29a-3p,
hsa-miR-1183, hsa-miR-518a-3p, hsa-miR-524-3p, hsa-miR-181c-3p, hsa-miR-508-3p, hsa-miR-3118, hsa-miR-548f-3p, hsa-miR-3128, hsa-miR-1264, hsa-miR-3171, hsa-miR-3121-3p, hsa-miR-376b-3p, hsa-miR-520b-3p, hsa-miR-217-5p, hsa-miR-146b-5p, hsa-miR-340-5p, hsa-miR-3161, hsa-miR-302e, hsa-miR-4266, hsa-miR-135b-3p, hsa-miR-485-3p, hsa-miR-660-5p, hsa-miR-380-3p, hsa-miR-586, hsa-miR-578,
hsa-miR-18b-3p, hsa-miR-216a-3p, hsa-miR-548g-3p, hsa-miR-30d-3p, hsa-miR-491-3p, hsa-miR-410-3p, hsa-miR-545-3p, hsa-miR-760, hsa-miR-15b-3p, hsa-miR-4282, hsa-miR-629-3p, hsa-miR-1-3p, hsa-miR-221-3p, hsa-miR-1252-5p, hsa-miR-4251, hsa-miR-4276, hsa-miR-613, hsa-miR-664a-3p, hsa-miR-30b-3p, hsa-miR-369-3p, hsa-miR-450b-3p, hsa-miR-338-3p, hsa-miR-32-3p, hsa-miR-337-3p, hsa-miR-3163,
hsa-miR-1248, hsa-miR-146a-3p, hsa-miR-421, hsa-miR-148b-3p, hsa-miR-299-3p, hsa-miR-520a-3p

microRNA set: PICALM
